# CSF1-CSF1R complex

Organism: Mus musculus
Source: Gene Ontology annotations
Aspect: cellular component
Evidence codes: IBA biological aspect of ancestor; IDA direct assay; IEA electronic annotation; ISO sequence orthology

A protein complex consisting of a macrophage colony-stimulating factor (CSF1, also called M-CSF) dimer bound to a dimerized receptor (CSF1R, also called FMS). Receptor dimerization requires the presence of the ligand.

Genes annotated directly (2):
- Csf1 (colony stimulating factor 1 (macrophage)): part of, IDA PMID:19017797; IEA; ISO
- Csf1r (colony stimulating factor 1 receptor): part of, IDA PMID:19017797; IBA; IEA; ISO

Identifier: GO:1990682
Synonyms: CSF1:C-FMS complex; M-CSF:FMS complex; macrophage colony-stimulating factor:receptor complex
Parent terms: is a protein-containing complex
